Disease: Adhesion of intestine
Species: Homo sapiens
Database: DisGeNET, all sources
UMLS: C0267778
Class: Acquired Abnormality

Score below 0.1, mostly text-mined (6):
HGF, SPINT1, ST14, MADCAM1, CHPT1, DHDDS
